ARID2 (AT-rich interaction domain 2)
Homo sapiens, ChEA3 tissue library, prostate

Content: genes co-expressed with the factor in samples of this tissue

Co-expressed genes (300):
NUFIP2 AKAP11 SCAF8 RALGAPA1 NFAT5 SCAF11 ZNF507 BICRAL HELZ MGA RC3H1 TRIP11 LATS1 USP15 SPG11 NF1 USF3 ZNF451 BRWD1 YLPM1 ZNF708 UBN2 ZNF808 TRPM7 PRR14L
MRTFB ZNF480 ZNF91 RELCH PCM1 PIK3C2A AFF4 RLIM ZNF721 CDK12 CDC42BPA MLH3 BPTF ATF7IP ZNF782 KMT2C SECISBP2L ZBTB37 XRN1 ZNF407 NAA25 SYNRG RNF169 TNRC6A TET2
ATG2B AVL9 BRAF MKLN1 ZNF33B ASH1L LCOR ICE2 SMCHD1 ZNF780B RANBP2 ZNF33A KAT6A RBAK MYCBP2 ANKRD17 KRABD5 ZNF254 LRBA ESCO1 WNK1 MON2 AP1G1 CRYBG3 WDFY3
PHC3 LRP6 TNRC6B ZBED6 RBM12B ZNF260 SENP6 USP47 VWA8 ZNF621 CHORDC1 RABEP1 ZNF606 ATRX VPS13C NSD1 PUS7L TULP4 DDX6 RFX7 RAPGEF6 KMT2A ZNF510 EXPH5 NHLRC2
RPGRIP1L USP34 ZNF43 ZNF586 UBR1 CCDC186 TOR1AIP2 ZNF37A ARHGEF12 ATXN7L1 FNIP1 ZNF780A ZNF148 RESF1 ZNF417 ERCC6L2 REST KANSL1 BLTP1 MBTD1 ARFGEF1 LONP2 SHPRH SMG1 DICER1
ZNF81 ZNF609 DNAJC13 BIRC6 PYGO1 AEBP2 MSI2 APC MPV17L ZNF460 AFG2A AKAP9 MTR GOLGB1 CHD9 SMC5 TUT4 ZNF141 ZNF253 SBNO1 ZFYVE16 DENND4C GPATCH2L SETX SLX4IP
REV3L INO80D ATAD2B MOB1B PHLPP2 BLTP3B RP11-274B21.1 USP37 DOP1A SIN3A ZNF551 UBXN7 LIG3 DIAPH2 LARP4B SAR1B DNAJB14 TET1 ZNF493 MAP3K2 CEP350 HECTD2 PGGT1B ZNF737 NCOR1
IREB2 ALMS1 DENND4A HIPK2 EMSY POU2F1 DCAF16 SMAD2 SON FRYL TAOK1 CHIC1 ZNF280D ALG10B UBE3A ZNF678 GREB1L MYO9A PDS5B IFT88 ZNF264 ATXN2 MYO5C KANSL1L CENPC
ZBTB44 ZNF776 ZDHHC21 AC092881.1 ARIH1 ZNF562 BICD1 WDR7 MPDZ MDM2 DENND11 BTAF1 ZNG1A CBX5 ZKSCAN1 RGPD6 TAS2R30 ZNF675 EP300 ZNF124 TC2N ATM CLASP2 INTS6 ZNF790
MDM4 BMPR2 SLC11A2 ZC3H14 TMED8 ZNF483 CNOT4 CPSF6 SNX13 ZNF587B N4BP2L2 AGO3 SNTB2 PCF11 ZNF268 ZNF320 N4BP2 GDAP2 MAGI1 ZNF431 SCAI EXOSC6 LNPEP SETD2 AASS
NFX1 ZNF100 PAXIP1 ZNF736 SMG1P3 ADGRV1 PLEKHA5 MAPKAPK5 KIAA1958 ZNF652 ZNF616 RBM28 KIF1B DPY19L3 ZNF84 MED13L MYSM1 WAC HERC1 MFSD1P1 KRABD2 ZNF236 PCNX4 GK5 ZNF470
GABPB1 ARFGEF3 ZNF717 ATOSA SYNJ2BP PPHLN1 ZNF462 TPP2 ZNF17 ZFP30 NIPBL CHD2 KIAA0232 FGD4 ZNF85 PDE12 AQR MTX3 SETBP1 SBF2 SENP5 ZNF37BP METTL25 MCTP2 MRE11
